PMC9792092-Table 2.xlsx-Down DEGs-Symbol
Homo sapiens, Enrichr library Rummagene signatures

Study: PMC9792092
Set type: gene sets mined from supplementary tables of open-access papers
Resource: https://rummagene.com/

Labelled down (1309):
PLSCR4, ECHS1, IL6, C1R, GRHL2, GLP2R, CMTM2, TERB2, GPR146, CAMK4, MYH6, FCN1, SFTA2, CPNE6, SLC4A10, ZDBF2, TTC36, LINGO2, CYP3A43, LRCOL1, PELI2, N4BP2L1, MLYCD, RALYL, KIR2DS4,
KRTAP1-5, PABPN1L, KRT6A, SAMSN1, MEP1B, CYP2A13, ACACB, KRT16, CYP26A1, POU6F2, EPB41L4B, RND3, AKR7L, PANK1, TFPI2, DYNLT5, PRSS21, HGFAC, DTHD1, LILRB2, SYT4, ACOT12, ART3, FAM110C, KIR2DS2,
MYO16, PLA2G4A, CXCR2, CCDC196, GALNT14, FREM2, SLC28A3, ABAT, PGA5, ETS2, SYTL5, SLC27A5, CCBE1, SLITRK6, GATM, IL1RAPL2, PDCD1LG2, ITIH1, PRUNE2, GLOD5, IL20RB, HCAR3, FOLR2, ADH4, PCK1,
ASPA, TAGAP, RFPL1, PHLDA1, PM20D1, FEZ1, INMT, CCL4L2, LGI1, GABRP, BCHE, ADAMTSL2, TNFRSF17, HBB, CPN2, ASS1, LCN10, MRO, NPBWR1, GLUD1, FETUB, CFAP251, ARID3C, FXYD1, ACAT1,
CPEB3, DCN, AOX1, KIR2DP1, MARCO, HSD17B2, CLEC4E, SAA1, MAFF, KLKB1, ERMN, KCNA3, HPGD, TMPRSS4, CAND2, FGA, SULT1A2, GPR180, BMP3, SLCO1B3, SULT1A4, LILRA4, TMEM132C, PTGIR, ADK,
CD207, SERPING1, SERPINA3, FOS, MOGAT2, PROM1, FCRL1, SPINK2, MUCL3, DUSP14, MMP8, COL6A6, SGCA, ZFAND5, ST6GALNAC1, SERPINA10, CD1D, MBL2, GRIN2B, SLC39A2, CSAD, NSUN6, SVOP, CYP2C18, ALB,
KIR3DL3, SLC6A20, PCDH10, PLCZ1, MFAP4, C5AR1, VIPR2, GJB3, NCAM2, CEACAM1, CYP8B1, GBP5, C1QB, ADH1C, FGF10, SULT2A1, RFPL3, PRKAR2B, PPP1R3B, PLXNA4, KLHL33, STEAP4, SKAP1, CAT, MT-ND4L,
SLC4A1, IDNK, YPEL2, EPHA2, GPRC5A, IVD, ANXA3, GPR15, GLUD2, DNMT3L, TSPAN7, ADRA2B, TSPYL5, SLC16A4, SIGLEC10, C6, C8B, SYDE2, SLC31A2, FCGR2C, LILRA6, FOXP2, CCL3, NTRK2, NOG,
GLYATL3, ECM1, BDH2, CXCL14, TDO2, PROM2, DHODH, NRXN1, TNFRSF11B, SFTPD, CSF3R, SHPK, KLF6, HGF, SLC22A9, GLYAT, SPRY2, CFAP74, CCL4L1, VGLL1, IGLON5, SLC18A1, RSAD2, PTGDR, CFI,
DPPA4, GGT6, CCDC3, FBP1, ETFDH, SLC25A25, P2RY12, LIFR, KCNJ13, STK32A, CDA, MT-CYB, HDC, PCDH9, CACNG7, CDCP1, GP6, SLC2A2, GRAP, TNFSF11, PITPNM3, GABRA5, AJAP1, EXPH5, BACH2,
NIBAN3, PRODH2, PMP2, RLN1, SLITRK3, NAT1, LEFTY2, GASK1A, DCUN1D3, NUGGC, CES5A, NFAM1, LRRC4, CD164L2, CCDC71L, NCKAP5, FOSB, SYCP1, BEX2, PIK3R5, ZAN, IFNL1, AQP3, APOA1, GIPC2,
CXCL12, CEACAM3, KRT6C, NFKBIZ, NPY5R, AGXT2, CLIC6, EYA2, ABCG4, SRD5A2, CLDN34, CEACAM5, TRAPPC3L, PSG8, GPR82, CD209, MYO3A, CSRNP1, CASR, FOLR3, VSIG4, CPED1, CYP4A11, MAN1A1, LECT2,
TKFC, SLC39A14, SLC28A1, SLC45A3, BLK, TUBE1, AKR1D1, DEPDC7, CALML3, HS3ST3A1, SGMS2, ST18, ORM2, SLC16A2, PTH1R, HK3, RGS4, SLAIN1, PCK2, EGR1, SLC14A1, KLRD1, DNAJC12, BLNK, UGT2B17,
FOXF1, CCR1, SFRP5, ANXA10, SIRPB1, HPR, KLRC4-KLRK1, MBNL2, AOC1, RIT2, FCGR2B, PON3, TCF21, DSCAM, APCS, ALKAL2, SLC39A12, KAZN, HCAR2, IL1RN, ATAD3B, AGBL4, BHLHE40, ZNF536, CDKL2,
FGL2, MX2, SERPINB2, PLK3, NCAM1, CRP, CXCL2, ANXA8, THEMIS2, ALDH8A1, HOGA1, FLRT2, P2RY13, INSYN2B, PHGDH, KDM8, STAB1, GSTM5, CTH, ADRA1B, RSPH10B2, CBLN2, KLF11, GBP4, ARHGAP10,
SRPX, DOK6, MS4A7, KIR2DL4, KLRK1, CLEC4G, C1S, ADGRB3, AHSP, RBMS3, WDR72, TRIB1, GABRG1, MT-ND2, CCL3L1, IFNL3, DPYS, SERTAD1, CA3, LIPG, BMP10, MX1, C1QTNF7, SLCO4C1, NDNF,
C1QC, IDO2, SLC25A48, GPR87, PRSS22, TMPRSS2, TDRD1, SLC27A6, PON1, CEACAM4, PGLYRP2, GNMT, SPSB1, WNT7B, CDH19, PPEF2, SLC22A1, SLC39A5, CCN1, FRMD4B, SYT10, KIR2DS3, RHOB, MEFV, HAS2,
GNPNAT1, ADORA3, IP6K3, LRG1, GBP3, RNASE2, NLRP3, CYP2C19, LAMC2, CCT6B, TJP2, SLC9A9, GNE, RCL1, EGR3, THRSP, MYOM2, DUSP5, APOH, BEX1, LYPD2, PTGER2, RGS8, TREML2, PLCB2,
MEGF10, TEK, KCNN2, GPR65, ADARB2, SMPD3, PF4V1, DPF3, LILRA5, KRT6B, GDF2, GPRASP1, SLITRK2, AQP7B, CYP39A1, MICU3, MPO, IYD, GPR83, WFDC1, GATA3, ARHGEF26, PRIMA1, A1BG, GNAO1,
CD244, TMEM200C, TNXB, CDHR2, VIPR1, FAM13A, SFRP1, GJB2, SIGIRR, TRMT9B, GNA14, SYT9, CFHR3, TRPV4, KANK4, BBOX1, ENO3, HAO1, MTHFD1, ERVFRD-1, ART5, OMG, TMEM26, UPK1B, IGFBP4,
FLT3, RBM11, TAC1, CLDN10, NMUR1, KIR2DL2, CYP2B6, NUDT11, KIR3DS1, PLCXD3, CD163, CCL18, SLC1A1, STX11, MSRA, WNT7A, C8A, DUSP1, CAMP, CROCC2, PNMA2, C9, PLIN2, NRK, KRTAP1-1,
TMPRSS11D, STEAP3, ALPL, FGF23, PAMR1, SDR16C5, GSTZ1, NIPAL1, PLIN1, COL25A1, TEX26, BGN, ACKR5, MT-CO1, CMPK2, NFIL3, SLC17A2, RANBP2, SOWAHC, TECTA, CTNNA3, HP, TRPM8, CD226, CFP,
CXCR1, MPPED1, C7, PKD1L3, HBA2, CLEC4C, KRTAP1-3, IL5RA, TCHH, MAP2K1, GBP1, AMHR2, GOT2, LRRTM1, FMO3, SPSB4, IL1B, CNR2, AGPAT2, ERN2, RIC3, P3H2, PSG6, OXT, FRMD6,
TSPAN11, FOXO1, SULT1E1, CWH43, UGT2B7, ADGRG7, NNMT, IL1RAP, SPRYD4, SULT1A3, SLC10A1, COMT, PCDH19, LHX2, SULT1A1, AMPH, CCL15, CNDP1, RIPK4, CD69, ALDH6A1, TMEM132E, TLR4, KIR2DS1, WDR17,
NKAIN3, PPBP, TENT5A, RNASE3, MT-ND1, NUDT10, FFAR3, SIGLEC11, B3GALT5, MS4A4A, MIP, KIRREL3, LDLR, UGT2B11, GABRA4, LYVE1, CRTAC1, BMP5, RETREG1, SLC19A3, TBX15, ANTXR2, CRHBP, SIK1, KLK10,
IGFBP1, SRGN, FMO2, CYP2E1, PLEK2, WEE1, MFSD6L, SATB1, SAMD5, ID2, NAT2, ALDH1B1, SLC22A25, CRYGN, CA2, SHISAL1, GCH1, PVALB, USP43, AWAT2, LIPC, ZC2HC1C, GADD45G, EDNRB, SPATA6L,
TMEM154, CCDC42, SOST, HAAO, AVPI1, FCRL6, RFPL4AL1, SIGLECL1, ASPG, SPTLC3, ACOX2, IL7R, ORM1, FHL1, TSLP, CARMIL3, TCIM, SRD5A1, MT-ND6, TIAM1, ASCL1, PI16, FOLH1, CYP2A6, TUBB1,
MPC1, ERRFI1, NR4A1, LILRB5, DLEU7, PGLYRP1, NCR1, TBX20, ANXA8L1, ATF3, COLEC10, EVA1A, OR13C9, HSD17B13, SOX6, CLEC1B, IL18R1, GHR, MED12L, NR4A3, ADH1A, LYPD6B, CD79A, CLDN8, BRINP2,
OGDHL, MTHFD2L, RNF180, MAG, PSG9, LTK, TACSTD2, IL33, KIR2DS5, KRT4, SLC22A10, DMGDH, TRDN, FBXO40, CLEC12B, NPY1R, CCL3L3, PLD5, MPEG1, DACH1, NEUROD6, SORL1, CHST4, DPEP3, ALDOB,
LILRA3, FOXD3, PZP, RDH5, TTR, SCIMP, KIR3DL1, RASGRP4, THBS1, HAND2, NKX3-1, ACER1, PKHD1L1, SDC4, FCRL2, RGS18, IL13RA2, CFHR4, MCL1, SCRG1, TPPP2, ZPBP, ID1, HMGCS2, CEBPD,
PEX11G, ASPDH, HMOX1, BMPER, AADAT, SCP2, BCKDHB, GGT5, SELE, LDHD, PDE2A, L1CAM, SVEP1, GC, EPHA7, AVPR1A, EHD3, NUPR2, ACSM3, LEAP2, RSPH10B, BMPR1B, HEMGN, MFSD2A, MT2A,
CLEC7A, NGFR, FPR1, CD200R1L, ABCC9, TMPRSS13, SAMD11, ACAD11, SERPINF2, CES3, JUN, UGT2B28, EFNB3, ERICH3, ACVR1C, NR0B2, ERLIN1, ESR1, ANKRD55, SMIM35, LONRF1, SIGLEC5, FRMPD4, MMP27, NXF3,
GPRIN2, FGD2, SPIC, JCHAIN, PXDC1, LRRC19, AREG, SIGLEC24P, LIPN, CR1, CDC37L1, CLEC4D, KCNJ10, SEZ6L, RFPL4A, DPT, HHIP, KRTAP1-4, NCOA7, SCARA5, PDE6G, ZEB2, CNGA1, BEND4, CDH4,
A4GNT, XKR4, SIGLEC1, PROZ, RNF125, RLN2, PROK2, KLHL15, NR3C2, TMEM220, FERMT2, PGA4, VNN1, VMO1, CLTRN, RAB25, ACSL1, ALDH2, SLC7A8, LRRN1, TNN, RDH16, TGFA, EGR2, CNTN4,
CD274, PADI4, TNR, FCGR3B, DHRS7C, KLHL14, ATP13A5, IFNL2, KLF10, TMEM71, EPB42, PTGIS, PTCRA, GLS2, SLC35D1, ITGA9, C1QTNF1, PEMT, OIT3, IL33R, MCC, XCR1, HPX, KIR3DP1, GRAPL,
MS4A3, OSM, ATOH8, CSF3, PLPP3, CISH, CBS, MRC1, CEACAM21, CYS1, IL20RA, VWDE, SIGLEC14, SERPINA11, LRRC4C, VWA2, RNF152, COLEC11, GRIK3, CHRM2, VWC2, SYNE1, BCL2A1, CD302, SLC38A2,
TRPV6, MS4A6A, DUSP10, RCAN1, FXN, SPTBN2, RFPL2, PSG4, KIR2DL5B, KHK, SACK1E, MYOT, CCK, FAM163B, KIR2DL1, PWWP3B, STAB2, AMPD1, JUND, PSG7, SOCS2, TMEM252, HABP2, NOCT, KCND3,
PLAC8, KLK11, CD14, GSTM1, CBFA2T3, MAN1C1, KIR3DL2, CYP2D6, CYP2C9, SLCO1B7, KRT14, PNPLA7, UGT2B4, LY6E, KBTBD11, MAT1A, FAM3D, AQP7P3, CMTM6, OLFML3, FANCC, RASGEF1B, ST8SIA6, EPHX2, UROC1,
ZNF831, GPD1, BCO2, RSPO3, KCNJ16, ZFP36, FGG, NAAA, SELP, ADAMTS13, PSG3, SEMA3E, MS4A6E, CD160, BNC1, DMRTA1, SLC5A7, FCN2, GADD45B, SH3GL2, SAMD12, PIK3C2G, ATOH7, PDGFRA, ANGPTL6,
EPGN, RNF212, CEACAM6, ADGRE1, ATP13A4, ZFP1, SCGB3A1, LRRN3, HS3ST3B1, PTPN13, KCNJ15, SCML4, FAM163A, SLC6A19, SSC5D, PRR18, ACAA1, LCAT, IL2RB, CD300A, NLRP12, SLCO1B1, HPS5, SLC38A4, GPR42,
IFI44L, DEFA5, ERBB4, SCN7A, CLEC9A, CEACAM7, TPH2, TEKT2, MT-ATP8, GBP7, GCKR, SACK1F, MT1X, SHBG, NOL4, IER2, GZMK, COL19A1, AQP7, FOLH1B, CD4, TCEAL7, IPCEF1, MASP1, CD38,
S100A8, FAM229B, EPHB1, PAK5, ZFPM2, NRBF2, THBD, PSG1, AKAP3, NTF3, SPATA22, ALDH1A3, APOF, PDZRN4, FGB, GPHN, WNT2, SLC8A1, AKR7A3, MT-ND4, AZGP1, NRG1, RAG1, GBP2, RANBP3L,
CYP1A2, FCHO1, DBH, TNXA, FABP1, FFAR2, RET, SOCS3, PALM2AKAP2, CELA1, TNF, IGFBP3, BHLHA9, MMRN1, BEND2, MCEMP1, SACK1B, B3GALT2, MLIP, ADRA1A, IL10, ATAD3A, CCL2, CXCL3, CILP,
NR1I2, CYP2A7, SLC17A8, DUSP6, GDF6, HMGCLL1, RIPOR3, ABCA8, OR2W3, KIR2DL5A, RD3L, PTGS2, NR4A2, CCL23, SLC5A1, ACSM5, LILRA2, TFF2, ATP11C, CP, CD300E, TMEM100, FCGR3A, LRRN4, TIMD4,
SLA, FCGR2A, MMUT, CACNG6, SH2D1B, FBXO15, IRF8, KRT5, EGR4, PLAC1, HBA1, PRELP, CYP2D7, ALLC, DUSP2, SUCNR1, SORD, SERPINB8, PHYHD1, AFM, MAP2K3, LILRB1, SIGLEC16, CREB3L3, ITLN2,
ATAD3C, IL18RAP, PDK4, CCN6, RNF150, SERPINB9, F9, AGTR1, AXL, NIPAL4, PLP1, ACADSB, NTRK3, WNT11, CD180, COL20A1, ADGRA1, ACADS, ST6GAL2, SPP2, HMGCL, UGP2, NPAS4, PHOSPHO1, ADGRA3,
GAS1, MS4A4E, NEGR1, SGK1, CMTM5, KLF4, MS4A1, CLEC12A, C2CD4B, MT-ND3, DNAJC25, IRF4, UGT2B10, GRHPR, LRRC55, ACADL, BPI, ALKAL1, UGT2B15, AMN, FREM1, GYS2, KIR2DL3, PTN, SPART,
FOSL1, ARHGAP20, CD200R1, KCNE1, WNT10A, MTUS2, CCL4, STARD5, SLC9B2, PLG, GAREM1, BICDL2, PRAM1, PLPP4, PIM1, ATF5, KDM6B, CYP4F3, SLC25A47, ADAMTS1, FGR, TMEM82, PF4, FAM180A, ZBTB21,
SLC27A2, JUNB, PGA3, ITLN1, KRT36, MFAP3L, MMP19, ZG16, NDRG2, AGL, ADGRG4, GPM6A, CYP4A22, MYL2, DLC1, ADGRG6, RPS6KA6, PHACTR3, DSE, HAO2, CITED2, GRAMD1C, LRAT, SLC13A5, LRRTM4,
ITGAD, ALAS1, SNCA, ANGPTL7, CALN1, TENM3, NDST3, ANO1, CD5L, EOMES, SLC7A4, GSG1L, SAA2, DPEP2, FGL1, MT-ND5, RXFP1, RCVRN, PPARGC1A, MYL3, CLRN3, HSD17B6, KIF19, PDE7B, RBBP8NL,
RETN, KMO, JDP2, DNASE1L3, CR1L, CXCL1, HAMP, ALAS2, ACAA2, TRIM58, IGF1, CABP4, TH, DTX1, PCSK2, SAA4, SARDH, DES, FTCD, NAMPT, KRT83, C1RL, SIRPD, ADH1B, ROBO2,
GRM8, AMBP, TAS2R60, FAM149A, SERPINE1, CYP4V2, CXCR5, DSG3, CYP3A5, GCGR, INHBC, CFAP206, DNAJC25-GNG10, PNRC1, FHL2, DHRS1, MT-ATP6, EHHADH, SLC16A5, SLC46A3, ST3GAL6, SIRPG, TBXA2R, PBLD, FITM1,
CCR9, RSPO1, HBD, AKR7A2, MAMDC2, IGFALS, NRG3, PGM1, LILRA1
